microRNA set: transcription elongation factor activity (GO:0003711)
Species: Mus musculus
Database: miEAA, GO Annotations indirect mature

microRNAs (14):
- mmu-miR-881-3p
- mmu-miR-5119
- mmu-miR-541-5p
- mmu-miR-5101
- mmu-miR-3084-3p
- mmu-miR-543-3p
- mmu-miR-345-5p
- mmu-miR-669b-5p
- mmu-miR-26a-5p
- mmu-miR-9-5p
- mmu-miR-24-3p
- mmu-miR-342-3p
- mmu-miR-1936
- mmu-miR-15a-5p
